Organism: Homo sapiens
Source: Harmonizome dataset Allen Brain Atlas Prenatal Human Brain Tissue Gene Expression Profiles
Set type: tissue
Association: gene-tissue associations by differential expression of gene across tissues
Measurement: gene expression by microarray

High expression (1644):
MARCO, WNT6, OSR1, PGPEP1, AGMO, NID1, CTSL, KIAA1210, COL6A2, SNED1, CCL13, SLC6A13, FAM20A, SLC47A1, KLF4, S100A11, ADGRA2, COL18A1, H19, CTSLP6, KCNK6, UGT3A2, SERPIND1, AGR2, TBC1D2B,
COL5A1, MLKL, CTSL3P, ANXA9, FLNB, LOXL2, WNK4, OLFML2A, NET1, SLC22A6, YIF1B, FN1, MRO, EIF1, SHE, KLKB1, TPM1, C16orf89, TAS2R1, SIGLEC1, ERMP1, NIBAN1, PKP2, EHD2, FGL2,
CD209, MOV10, WIPI1, FRMD6, OLAH, PGA3, SRPX, SLC41A1, ZG16B, ANXA2P1, TAF15, LAMA2, IER2, ARHGAP28, CASP8, TXNDC5, LOC729305, SBSPON, OLFML3, NMRK1, C1S, LOC100130938, DSP, CASTOR1, RHBDF1,
IL18, ETS1, LILRB5, ZFP36, DYNC1LI2, XPNPEP2, ANGPT2, CYSLTR1, CXCL2, ENPP6, COL1A1, IFITM1, CEMIP, ADGRE5, PCOLCE, CD163, TRABD2B, AOX1, ECM2, LIPA, COL16A1, CDH5, FOXE3, GLT8D2, CD248,
TMEM92, TPM2, FXYD5, SLC39A11, EMILIN2, GJA1, KCTD14, CTSC, APOD, OLFML1, ZC3HAV1, APLP2, FOXF2, COLEC12, PDGFRL, GPRC5C, DPPA4, IFITM2, TLR4, IFITM4P, ENG, SLC7A11, COL6A1, FOXC1, SNX2,
CD14, PTGR1, PCCA, SLC13A3, RECK, KRT10, HSPA12B, COL4A1, PPDPFL, COL4A2, CCS, NID2, HEXB, B3GNT8, AGTR1, SLC3A2, MICOS10, BST1, TMEM64, ITPR3, TMBIM1, CFP, CCN3, SUSD3, CAVIN3,
EIF1P3, SMAGP, ABCB1, GADD45B, ITIH5, WDR86-AS1, SLC66A3, SLC26A7, ZCCHC24, TPR, NOX1, ANXA2P3, MRGPRF, RNASE1, BMP6, SLC6A20, GPRC5B, MXRA8, RGS5, PPM1H, PYGL, CPZ, STAT6, DOCK6, TNIP1,
PTGDS, TLCD2, PCDH12, SLC6A1, SEC61G, EGFLAM, DTX3L, RHOA, ROR1, REPS2, CD63, PPIC, FMO4, LAMC1, FES, TJP1, SERPING1, KRT7, COL12A1, CARD17P, PLXND1, SH3PXD2A, PAX4, OGN, BMP5,
LRRC8C, SLC43A1, C3AR1, JAML, MEOX2, MUSTN1, SEMA3G, COL14A1, DCN, CTDSPL, TRIM38, ACSL5, CARD16, INA, ANGPTL2, KDELR2, CAPN6, GPR65, TGFBR2, SLC2A4RG, TBX15, GIMAP4, PHLDB2, DSCR10, CSTB,
COPZ2, DSG2, PIGG, CRTAP, EHD1, ANXA2, CALCRL, CAVIN1, TEK, APOBEC3G, NMI, ICAM1, UACA, STK38, SERPINB1, FKBP9P1, FAM162A, SLC38A4, KCTD10, ADAP2, SPARC, C2, CPQ, CAVIN2, VWF,
GBP3, CPM, DUSP1, EHD4, JAM2, FMO1, TMC8, FKBP11, GGA2, TCN2, GRN, SPON2, METRNL, CYTH4, CRABP2, SDC2, AAMDC, AEBP1, MAP4K2, GJB2, LAIR1, TPM4, COPB2, EIF5B, ITGA1,
CLIC4, MTHFR, RNASET2, TRIM56, EDNRA, SULT1A2, PTPN6, GPBAR1, LRRC17, APOBEC3C, HIC1, TMEM37, CLEC2B, HMGCL, MR1, C1orf162, APOBEC3F, ECE1, CD180, NECAP2, DAB2, FTSJ3, TCEA3, HACD4, SLC35D2,
IFI16, BTG2, SMCO3, NSRP1, TBX1, LYVE1, CD164, CDH1, ARHGAP45, CHP2, C1QA, COL3A1, ATP1B3, VIM, TGFB1I1, SYNGR1, ORAI1, XAF1, TNNT2, MILR1, SLC25A43, MYOF, ADORA2B, ASIP, IGFBP1,
GOLGB1, EMP3, SVIL, DECR1, PLAAT4, CFH, CDV3, CD93, SLCO2B1, MOB3C, ABI3BP, RNASE6, TAPT1-AS1, ANXA11, CCN1, PRRX1, CD33, TIMP1, KIAA1755, EML4, CERS2, SLC25A40, QPRT, CD177, CFHR3,
MPEG1, LAMC3, INF2, SYK, LOC440434, FOLR2, ACO1, SIRPA, CPAMD8, MAP4, HIBADH, CTSV, RETN, ADD3, PARP4, LUM, GPR146, HLA-DMB, CALD1, CSTA, ATOH8, ARSI, F13A1, MS4A4A, ARL4A,
SNAI2, NPC2, BTN3A3, EPSTI1, OR2A20P, LPP, CLIC2, ATP6V0E1, CGNL1, CCRL2, FRZB, GSN, ZFP36L2, ADCY4, WASF2, DIPK2B, MALL, CLCN2, SULT1A4, CASP5, CEBPD, HEXA-AS1, GPNMB, SP110, VCL,
NUPR1, CDK11B, LDLRAP1, MX2, CTSS, PTPN13, TGFBR3, NCF2, SOX17, SLCO2A1, TIMP2, SLC6A12, PAPLN, PRDM6, OAS1, TIMD4, SELENBP1, DENND2D, PLEK, PTGDR, TMEM132C, MTR, AIF1, CDH11, PAPSS2,
BPI, TWIST1, SEMA3B, IFIT3, UBL4B, NAGA, SLC16A5, KANK4, CCL8, TRIM34, VAMP3, LCP2, PTGER4, MPZL2, F10, ALDH1A2, PLSCR3, ACRBP, FRMD7, ACP5, SLC13A4, UBA7, RHOD, PLOD1, SIGLEC11,
CLEC3B, STAP2, SLC2A12, SOD3, SERPINH1, BHMT2, CMTM7, COL5A2, TAMALIN, BTN1A1, TMEM236, FCGRT, CPXM1, LRRN4CL, STARD9, TBXAS1, PMP22, ADAM12, FUT4, CDK11A, HPGDS, IDE, SYNPO, ADM, B3GNT9,
PEAR1, TEAD3, STYXL2, TSPAN4, VOPP1, MAF, FAM177B, SPP1, LAMB1, CAPN2, COL11A1, HS1BP3, TIPE2, ABCA9, TPD52L2, CTSZ, KLF2, EGR1, TIE1, PLAU, CMKLR1, CRABP1, HSPA1A, CTSK, ACACB,
CD28, TRIP6, HSPA4, ALAD, RBP7, OASL, ISLR, GPR20, ALOX5AP, TM4SF18, DRAM1, PLS1, LRRC25, VKORC1, OLFML2B, S100A4, C2CD4B, PLAAT3, TMCO4, SYTL4, CAST, RAC2, TGFB3, OAF, RIGI,
SCARA3, PXN, LAMA4, MFSD1, FBN2, SELP, GKN1, FGFRL1, MGST2, BCL6B, SMAD3, RNF135, HLF, LMNA, ARRDC2, SMAD6, AHCYL2, IFNAR1, ANXA4, DNASE1L3, CXCL12, WNT2B, PLTP, IL17RA, SLC38A11,
CTSB, SLC7A7, HTRA3, RAB34, FERMT3, ARHGAP17, RRBP1, SH3TC2, PGRMC1, PAAF1, SPAG4, IFITM3, SLC26A2, MYO9B, HMOX1, CYBRD1, MPP1, TRPV4, MARVELD1, FBLN2, PRRX2, TFEB, RAB11FIP1, FAXDC2, SNX24,
MFAP1, KRT10-AS1, BAG3, PLA2R1, TMT1A, CCDC102A, TOR4A, NES, ITGA11, FAM114A1, CTHRC1, ELF1, ANGPTL7, P4HA3, TYROBP, SGCD, CAPZB, ARHGAP31, SMTNL2, TCIRG1, KRTCAP2, CLDN11, SLC9A9, ITPRIPL2, ATF6,
OCLN, EPB41L2, RANBP3L, PTGS2, LINC00926, ITGBL1, TMC6, EFEMP1, THSD4, MRC1, GJC3, CXCR2, BNC2, F11, ELF4, MAN1C1, BLMH, HEXIM1, P3H1, POFUT4, GJB6, CASP1, TBX18, ASB1, CCND1,
HEXA, HCAR1, DOCK1, AHNAK, SUSD6, LRRC8E, DERL2, BCL2L2, LY75, PDGFRA, SCARA5, TNN, SIDT1, OR2A9P, TACC1, SQOR, FLJ45513, ERAP2, TRIM44, MAN1A1, TNFRSF1A, GIMAP5, COL8A2, GPX8, SERTAD1,
PANK2, IL4R, COLEC11, PERP, EIF4E2, NECTIN2, PECAM1, TRIM25, SLC15A3, CPA3, EYA2, IL13RA1, ANGPTL4, TPCN1, TIMP3, BMP4, TMEM204, ADAD1, HLA-DQA1, ITGA9, EVC, CNN2, TCF15, ITIH2, NCF4,
SELENOV, GDF15, SIX1, C7, PRELP, UAP1L1, SERPINF1, PPP1R14A, C1QTNF12, KLK1, ALX3, CASP4, CNN1, USP36, CCDC80, PROS1, TNNI2, IGF2, IQCF6, LOC100129291, LPAR5, MSX1, IGSF6, PXDN, PVALB,
CLIC6, ASPN, FOS, LPAR1, ARHGAP30, UNC5B, HESX1, SDF4, PGM5, BLVRB, CEP120, RBM43, ANO6, MEGF6, RNF20, MYL5, CLU, FEM1B, SLC2A10, SLC24A1, TM4SF1, TGFBI, SOX7, CAMP, LIMA1,
LAMP1, A2M, UGT2B10, SAT1, KCNQ1OT1, PGR, ACTA2, FBN1, IFI35, FAP, KCNK5, GYPC, SLC16A6P1, OSMR, SAPCD1, CMAHP, KCNE4, FOXF1, GCLC, NOM1, TNFRSF14, HERPUD1, P2RY14, TPP1, ECM1,
SMIM3, SLFN13, LRP10, MFAP4, FLJ44635, GLB1, GPR34, LINC00421, WIPF1, LTB, WWC3, USP40, KIF1C, LAP3, PLSCR4, MGP, RAB3D, LAMB2, THBS2, LY96, COL1A2, DELEC1, CCN2, SLC22A3, ABCG2,
PLEKHA2, HNRNPA3P1, CCL28, TLR7, ARHGAP25, TMEM35B, ARID3A, CALML4, SLC16A6, EDA, CCL14, PRX, ATP10D, UNC93B1, ANP32BP1, JUNB, RAMP2-AS1, FKBP9, LPAR6, ESYT2, MARVELD3, SASH3, BHMT, CYBB, BLNK,
RNF7, CXCL8, CMBL, MGC24103, MDFIC, FOXL1, CYB5R2, COL6A6, RNF144B, ROR2, TNFAIP8, PDE6A, PYCARD, CCPG1, STIMATE, FBXW8, SLC37A2, CHAF1A, KDELR3, CD68, ITPRID2, ICAM2, VSIG4, ACSF2, COL2A1,
OMD, JCAD, ESPNL, ZNF480, ZNF469, PLAAT5, CHCHD7, LPAR3, NLRC4, C1R, TMEM100, ICAM3, GIMAP8, FOXD2, ARHGAP29, CPPED1, SDC1, SAMD9L, GPR4, SYPL1, C1QTNF6, AP3B1, ABCC13, NPW, SULT1E1,
RHBDF2, RDH10, SGCA, HCLS1, TMEM150A, ALDH1A3, CTBS, MX1, SLC6A4, BMX, IFI44L, ACTG2, PRDM5, TRIM5, GGT5, RIC1, METTL8, ALG5, CALCOCO2, MICALL2, MAPK4, GIPC2, EPAS1, RNFT1, VEGFC,
RERGL, FGD6, SSC5D, MLPH, CITED2, MS4A7, RNASEL, METTL24, LGMN, CMTM3, NUCLEOLIN, ERG, TGM2, FNDC1, B4GALT1, STK24, LGALS1, PCTP, TMEM26, COL6A3, ERO1A, HLA-E, TXLNB, C1orf54, PLBD1,
SYNJ2BP, PARP12, FIRRE, LRRC69, RNF213, XIRP2, NFE2L1, VSTM4, RIPK1, ERBB2, BCL2L12, ALDH2, NIBAN2, SAMD4A, TP63, RNH1, MMP2, FUCA2, YES1, ADAMTS1, ASB9, EGFL7, GNG11, ACP6, DHX34,
KCNE3, SLC12A2, PCDHGC3, HLA-J, LOC79999, IFI44, LAPTM5, MSRB3, MRPL20, FKBP5, LOC389033, LOC253842, CD302, PHF10, RNF43, NR4A1, CD109, PHACTR2, SLC2A9, CCDC9B, PLEKHG4B, CLIC3, S100A14, VASN, BATF,
PLEKHO2, COXFA4L2, DTWD2, EMCN, LRRC32, RAB7B, ADA, CKM, PPFIBP1, LCN2, CD36, DHRS3, FGR, TRAF3IP2, FLI1, ARHGAP10, ADAMTSL4, PPP1R3B, ADAMTS4, SWI5, JUN, CD84, FOXN3-AS1, RNF183, MICB,
FBLN5, GIMAP1, PARP1, CALHM5, SELENOP, KIAA1671, HLA-DMA, ID1, IRAG1, SLC46A3, PARVG, PLAC9, ABCA6, FMOD, MTA3, TAGLN, RALBP1, RBPMS2, GJA3, MYLK, FCER1G, OXER1, GZMK, DAPP1, ZEB1,
RCN3, CYP20A1, PTGFR, COL9A3, GGACT, CFB, PLA2G7, GNG5, P4HB, CCDC68, PIEZO1, LEPR, APOL6, TBX2, C14orf119, KCTD3, RAB11FIP5, JAM3, CPD, ADRB2, RAI14, CYTL1, SLC38A10, ADAM10, TRMT44,
CRYGN, ATP10A, SYNGR2, GYS1, HRH1, SIM2, EFNA1, EEF2K, RGS10, NKAP, CCDC159, CHMP4C, SDC4, KDR, OAS3, PPP1R3G, PDLIM1, FAM43A, CETP, POTEE, GMFG, PGLYRP4, LIFR, TBC1D9B, MVP,
GXYLT1, PMFBP1, APOL3, GPATCH4, CD9, HVCN1, SELE, DDX27, CD74, PAQR5, TNS3, TCF7L1, TMEM109, MBOAT1, NPL, ANXA6, IRF4, CD59, RAB43, UGT2B17, CXCL16, ITGB2, TRPC1, MAPK1, SULT1C2,
LAMP2, STING1, ITGA8, TEAD4, CD53, LOC440895, CCL2, POTEJ, UGT2B7, PAQR8, TLR2, DCDC2, ITGB4, COL21A1, FHOD1, FKBP7, ALDH1A1, USHBP1, CMYA5, PTPRB, BATF2, ALG8, GLUL, STAT5A, MIMS2,
VAMP8, DPT, KLRC3, RAB20, SLC2A1, PAMR1, CYBA, CCR1, CNOT11, SFTA1P, RTP4, NFKBIA, EEIG1, FBLN1, PLEC, RRAGC, PYGM, TSKU, CAV3, HHEX, ADGRF5, S100A10, NTN5, SNAI3, TNFSF15,
MREG, B4GALT4, MDFI, FAM174B, EEF1AKMT3, SP100, SMPDL3A, AFF1, NHERF1, MFSD11, HIF3A, EGR2, NINJ1, CPED1, LUC7L2, TNNC1, EVA1B, TK2, TMT1B, LILRB1, PDK3, USP25, XYLT2, NLRP3, SLC7A5,
PLD2, P4HA2, HRCT1, CSHL1, WDR86, SPART-AS1, RABGAP1L, ADGRD1, PDZK1IP1, LOC442113, LY86, BST2, FYCO1, ESAM, MYH10, RASSF9, MAP3K6, TNFSF13, CCDC158, CFI, NCOR2, HPSE, SREK1, SIL1, SRPX2,
PLEKHA4, SRGN, MMP19, PSKH1, MMP12, TTC39B, B2M, R3HCC1L, HUS1, SYPL2, ESYT1, SEPTIN9, HEATR6, GATA6, RAB42, GASK1A, TNS2, ZC3HAV1L, ARAP1, PTPN14, CYP2A6, PDIA3P1, ZDHHC3, EYA1, TMBIM6,
RAB13, SHC1, ADI1, LOC643441, FOXC2, FOXL2, NMNAT1, POLR2L, APEX2, NR3C1, GPIHBP1, ALDH9A1, GNGT1, TFPI2, MMP14, GPER1, MSR1, SCPEP1, ZNF563, LMAN1, ST13P4, JAK2, TFEC, SLC49A3, CSF1R,
DLC1, MYCBPAP, ISG20, EDN3, ITLN1, IFI30, RRAS, INVS, SRSF4, PRCP, MERTK, GPC3, ZNF780B, STAB1, PLAT, MYL12A, TENT5C, PLCD4, COL7A1, MS4A15, SLC4A4, HCST, GGTA1P, TRAF3IP3, FAH,
HNMT, HSPA5, COL8A1, ARHGAP23, L1TD1, OR2T2, ART5, NBPF10, SYTL5, A4GALT, ITIH3, INPP5D, NR1H3, POFUT2, SAP18, CFD, EXT2, AASS, IL10RB-DT, VAMP5, RFC1, CEBPA, PPARA, WWC2-AS2, COLGALT1,
TBC1D10C, KASH5, CYTOR, SP140, ENTPD1, TMEM71, PCDH18, TMEM39A, C4A, ACOX2, ACSS3, MYH9, AFAP1L1, CLMN, P2RY8, UGT2B28, MICA, ANXA5, ARSA, TMEM176B, SNRPD3, COL17A1, DCTD, PDCD6IP, HCK,
EPOR, PLS3, ANXA1, GINM1, PRSS35, SHBG, RBM47, CAV1, CXCL6, CPVL, RDH14, AGPAT2, NRROS, NUDT9, DDR2, EPB41L5, CYYR1, LCNL1, COL13A1, LTBP2, SIRPB2, TMEM176A, ARSG, GYPA, IGF2R,
TMED10, ARHGDIB, PZP, LYL1, LOC493754, YBX3, KDELR1, DENND2B, LRP5L, CD81, P3H3, CXCL1, LINC00619, SGSH, LGALS3BP, HLA-DQA2, HNRNPA3, WLS, ARRDC4, IL3RA, ABL1, DKK2, NAT1, ASS1, APOE,
FSTL1, GXYLT2, KCNJ13, STRA6, CALU, TCEANC2, CYP27A1, VANGL1, WASL, CABLES1, ACVRL1, SH3D19, SESN1, RAB3IL1, CYP1B1, SRPRA, EPN1, LAYN, CD163L1, NEFH, SFRP2, GBP4, GIMAP2, LST1, S100A12,
RAB32, TAF3, AOC3, HBA2, IFRD2, POLD4, CYREN, PSMB8, PPP1R3C, CRIPTO, SUMO3, GOLGA6L1, ID3, MS4A6A, PELO, ITM2A, BICC1, MICAL2, ACADVL, ABHD14B, WWTR1, MCAM, TMPRSS11E, EVI2A, NCF1,
NLRP1, F11R, KCNK2, METTL27, EXOC6B, DDX60, CD5L, SIX4, DUSP22, GIMAP6, PDIA3, LOC729839, CILP, DENND3, ZNF366, GALT, SNAP23, IL10, ACBD3, STIM1, SPATA6, MNMIP1, NPM1, LILRA1, RILP,
SYNE3, HUWE1, LILRB2, LAT2, CASP12, NEK9, NOTCH3, CASC3, APOBR, PRND, NDUFAF3, GTF3C6, PTH1R, FGD5, ARHGAP11A, DNAJB11, ARSL, PLEKHH3, PKDCC, BSG, NBPF8, PIGT, SLC4A1, IFIT1, TBXA2R,
ELL, SNX9, NOTCH2NLA, CCDC89, MORC4, SLC44A2, EPHA7, PRDX6, KRR1, OSTCP1, TMEM59, KLRC2, ARHGEF10, ADGRF5P2, DEPTOR, SLC16A2, LOC391722, ECSCR, NFATC1, LOC400750, TEC, DYSF, SIGLEC7, FKBP15, SCIN,
MGMT, HLA-G, SH3BGRL, C11orf21, SLC35B3, MYCT1, SIPA1, AKR7A2, FCGR2A, TM9SF1, MYO5C, DPEP2, ANXA7, HMGN3, MPL, LMX1B, OSTF1, PRDM1, LOC341378, SCARF2, MMP23A, AP5S1, AKAP12, RHOJ, CLDN5,
BTN3A2, FLJ42393, GGCX, C1orf56, GPR183, C8orf58, TMEM174, WNK1, SLC20A2, PLEKHF1, GMDS, SPIN4, CDC26, ARHGEF37, CREG1, EIF2AK4, HIGD1B, POSTN, S100A9, PF4V1, PGGHG, TAF4B, FREM1, CDC42EP5, LIM2,
LHFPL1, GRAMD2B, VWA1, ALG6, YAP1, SMOC2, SLC5A10, MMRN2, CRIP1, ATP1A2, NAALADL1, C1QB, HEG1, MAML2, HEY2, LGALS9C, PLA2G4A, ARMCX6, GSDMD, C3orf62, IPPK, APLNR, LTC4S, NLRX1, TMEM88,
NDNF, KLF5, FOXD1, SLC40A1, MAPRE1, FAF2, SELENOT, RAB11A, OBSL1, METTL23, CFHR5, CSF2RA, PPP1R1B, SUCLG2, APPL2, TPST2, C21orf91, SEMA3D, FYB1, LEPROT, CCDC121, ANGPTL5, TMEM220, USP53, OSBPL1A,
WDFY4, VRK2, SPTLC3, CFLAR, RASAL3, LOC100131294, PURA, EGFL8, EOGT, MS4A6E, SSR1, TLR3, NFKB1, ABHD15, C11orf65, PRR13, CASKIN2, IL32, LINC00265, UGT2B11, TMEM51, ITPR2, CCDC192, IL23A, CEBPB,
OR7D4, CUL4B, PLA1A, COXFA4L3, IL4I1, UCMA, USO1, EFEMP2, FBXL7, SMIM19, CCDC8, PHLDB3, IL1R1, ANP32AP1, NPHP3, TAP2, MYO1F, CCDC171, NBPF15, LONRF3, CDNF, PDIA5, HAVCR2, TCIM, FOSB,
FABP4, TMEM179B, HLA-B, USP49, LDHC, CD3D, OLFM4, PRPSAP1, KLRC1, SLC35G1, HARS2, ARHGEF5, DHX58, SLC30A10, SYVN1, SLC8B1, ROBO4, PPP4R1L, NBPF11

Gene list: SG in caudal perirhinal cortex
